microRNA set: SLC43A3
Species: Homo sapiens
Database: miEAA, NPInter mature

microRNAs (2):
hsa-miR-760, hsa-miR-1249-3p
